succinate-CoA ligase complex (ADP-forming) (GO:0009361)
Mus musculus, miEAA, GO Annotations indirect mature

microRNAs (1):
- mmu-miR-15a-5p
